Regulator: KAT2A (lysine acetyltransferase 2A)
Species: Homo sapiens
Database: RegNetwork

Targets (63):
DHX32, H2AC20, H2AC11, STX10, H2AC7, CCT5, H2BC11, H4C5, FLOT1, H1-3, H2AC17, TM4SF1, H2BC7, H2BC14, FANK1, MALAT1, PMF1, ROCK1P1, H1-5, RNU11, H2BC21, RPL37, ZNF595, H3C2, H2BC8,
KAT6A, ATPSCKMT, ANKRD30BL, H3C6, H1-2, H2BC17, H2AC21, H2AC4, H2AC14, ZNF718, IER2, PDE4DIP, SEC22B, ACTB, C12orf57, H1-4, SNORD72, H2BC5, FOS, STX5, JUNB, WDR74, H4C2, SGK1, H3C3,
H3C10, NR4A1, MTRNR2L1, H2AC13, H3C12, H4C6, H4C9, IER3, NEAT1, H3C4, H2AC8, H2BC13, ID1
